Gene set: Motor Cortex-cluster-FEZF2+ KLK7+ Layer 6 Glutamatergic Neuron
Species: Homo sapiens
Database: Enrichr library Azimuth 2023
Set type: marker genes of a cell type
Resource: https://azimuth.hubmapconsortium.org/

Genes (9):
- CHN2 (chimerin 2)
- COL24A1 (collagen type XXIV alpha 1 chain)
- ZFHX3 (zinc finger homeobox 3)
- FEZF2 (FEZ family zinc finger 2)
- ASIC2 (acid sensing ion channel subunit 2)
- SEMA3D (semaphorin 3D)
- MCTP2 (multiple C2 and transmembrane domain containing 2)
- KLK7 (kallikrein related peptidase 7)
- SDK1 (sidekick cell adhesion molecule 1)
